Gene list: PMC9301135-DataSheet1.xlsx-up Matrisome Genes TF pert-Unnamed 10
Species: Homo sapiens
Database: Enrichr library Rummagene signatures
Study: PMC9301135
Set type: gene sets mined from supplementary tables of open-access papers
Resource: https://rummagene.com/

Labelled up (10):
- BMP1 (bone morphogenetic protein 1)
- EGFL6 (EGF like domain multiple 6)
- IGF1 (insulin like growth factor 1)
- INSL6 (insulin like 6)
- LMAN1 (lectin, mannose binding 1)
- LTA (lymphotoxin alpha)
- OGFOD1 (2-oxoglutarate and iron dependent oxygenase domain containing 1)
- S100A14 (S100 calcium binding protein A14)
- SERPINB1 (serpin family B member 1)
- SERPINB5 (serpin family B member 5)
